Phenotype: histone H3K27 trimethyltransferase activity
Species: Danio rerio
Database: ZFIN single-gene phenotypes, by affected structure or process
Description: Catalysis of the reaction: L-lysyl27-[histone H3] + 3 S-adenosyl-L-methionine = 3 H+ + N6,N6,N6-trimethyl-L-lysyl27-[histone H3] + 3 S-adenosyl-L-homocysteine. This reaction is the successive addition of three methyl groups to the unmethylated lysine residue at position 27 of histone H3, producing histone H3K27me3.
Identifier: GO:0140951
Synonyms: histone H3-K27 trimethylase activity; histone H3K27 mono/di/trimethylase activity; histone H3K27 trimethylase activity; histone lysine N-trimethyltransferase activity (H3-K27 specific)
Parent terms: is a histone H3K27 methyltransferase activity
Aspect: molecular function

Genes whose perturbation gives this phenotype (2):
- ezh2 (enhancer of zeste 2 polycomb repressive complex 2 subunit): (decreased occurrence) ezh2<sa1199/sa1199> ZDB-PUB-180223-19
- pcgf1 (polycomb group ring finger 1): (decreased occurrence) WT + MO1-pcgf1 ZDB-PUB-210213-15
